Compound: LITHOCHOLIC ACID
Species: Homo sapiens
Database: DSigDB
Evidence: text mining of abstracts

Genes named with it (13):
- HEBP1 (heme binding protein 1): PMID 20146260, 20146260, 20977460, 23766851, 24510383
- CPP (ceruloplasmin pseudogene): PMID 22529030, 23489211, 24115725, 21479221, 22845314
- CDT1 (chromatin licensing and DNA replication factor 1): PMID 23035244, 22749977, 22749977, 20719396, 20719396, 23064032
- VDR (vitamin D receptor): PMID 24818857, 21311750, 23723390, 20006981, 21291553, 22466564
- CYGB (cytoglobin): PMID 23370405, 22382834, 23358370, 24399466, 23064032
- HLP (hyperkeratosis lenticularis perstans): PMID 24343899, 24343899, 20888898, 22982774, 20153625
- SLC52A2 (solute carrier family 52 member 2): PMID 19797606, 21311750, 23358370, 24270587, 21291553, 23067554
- GYPE (glycophorin E (MNS blood group)): PMID 22820246, 22820246, 24115227, 24115227, 24115227, 24115227
- ABCB11 (ATP binding cassette subfamily B member 11): PMID 25006780, 20888898, 24399466, 24399466, 24510383
- CYP7A1 (cytochrome P450 family 7 subfamily A member 1): PMID 24118394, 20671298, 22982774, 22982774, 20371703, 20371703
- BFAR (bifunctional apoptosis regulator): PMID 21311750, 19965603, 20869337, 24115725, 20006981, 21291553
- ABCC2 (ATP binding cassette subfamily C member 2): PMID 20888898, 24089008, 23064032, 24510383, 24510383
- UGT2B11 (UDP glucuronosyltransferase family 2 member B11): PMID 24183703, 22820246, 22820246, 24089008, 23756265, 21111425
